GO term: DNA conformation change
Species: Bos taurus
Database: Gene Ontology annotations
Description: A cellular process that results in a change in the spatial configuration of a DNA molecule. A conformation change can bend DNA, or alter the, twist, writhe, or linking number of a DNA molecule.
Identifier: GO:0071103
Synonyms: DNA conformation modification
Parent terms: is a chromosome organization
Child terms with annotated genes: DNA topological change (9); DNA geometric change (5)
Aspect: biological process
Evidence codes: IEA electronic annotation

Genes annotated directly (1):
- ABL1 (ABL proto-oncogene 1, non-receptor tyrosine kinase): involved in, IEA

Further genes annotated to more specific terms (12):
TOP1, WRN, TOP2A, E1BMK2, BLM, HMGB3, TOP3B, TOP2B, HMGB2, ERCC3, HMGB1, TOP3A
